# PMC8948168-mmc3.xlsx-MNNG-HOS Vs Antag-Unnamed 1 TBX5

Organism: Homo sapiens
Source: Enrichr library Rummagene transcription factors
Set type: gene sets mined from supplementary tables of open-access papers
Resource: https://rummagene.com/

Genes (85):
- SH3BP1 (SH3 domain binding protein 1)
- ZNG1A (Zn regulated GTPase metalloprotein activator 1A)
- PARP10 (poly(ADP-ribose) polymerase family member 10)
- CRABP2 (cellular retinoic acid binding protein 2)
- ANKHD1 (ankyrin repeat and KH domain containing 1)
- CSF1 (colony stimulating factor 1)
- MED12L (mediator complex subunit 12L)
- BBS10 (Bardet-Biedl syndrome 10)
- ATM (ATM serine/threonine kinase)
- OLFML2A (olfactomedin like 2A)
- RSKR (ribosomal protein S6 kinase related)
- DMXL2 (Dmx like 2)
- IGFBP4 (insulin like growth factor binding protein 4)
- ZNF107 (zinc finger protein 107)
- SLC25A38 (solute carrier family 25 member 38)
- KRT80 (keratin 80)
- ATRAID (all-trans retinoic acid induced differentiation factor)
- ZNG1E (Zn regulated GTPase metalloprotein activator 1E)
- TNC (tenascin C)
- MDK (midkine)
- HTRA1 (HtrA serine peptidase 1)
- MRM1 (mitochondrial rRNA methyltransferase 1)
- CEP295 (centrosomal protein 295)
- SLC19A2 (solute carrier family 19 member 2)
- FBXO15 (F-box protein 15)
- DBNDD1 (dysbindin domain containing 1)
- FOXF2 (forkhead box F2)
- CHST1 (carbohydrate sulfotransferase 1)
- HCFC1R1 (host cell factor C1 regulator 1)
- SCG2 (secretogranin II)
- BGN (biglycan)
- MXD4 (MAX dimerization protein 4)
- RESF1 (retroelement silencing factor 1)
- SERPINF1 (serpin family F member 1)
- IL2RB (interleukin 2 receptor subunit beta)
- TMEM143 (transmembrane protein 143)
- TVP23C-CDRT4 (TVP23C-CDRT4 readthrough)
- CTNNBIP1 (catenin beta interacting protein 1)
- ZNF91 (zinc finger protein 91)
- ZGRF1 (zinc finger GRF-type containing 1)
- NRCAM (neuronal cell adhesion molecule)
- F2RL3 (F2R like thrombin or trypsin receptor 3)
- SYT12 (synaptotagmin 12)
- TIMP3 (TIMP metallopeptidase inhibitor 3)
- CIRSR (corepressor of RBPJ and splicing regulator)
- BLM (BLM RecQ like helicase)
- ZNG1B (Zn regulated GTPase metalloprotein activator 1B)
- TVP23C (trans-golgi network vesicle protein 23 homolog C)
- HDAC5 (histone deacetylase 5)
- CDCP1 (CUB domain containing protein 1)
- NAA16 (N-alpha-acetyltransferase 16, NatA auxiliary subunit)
- LFNG (LFNG O-fucosylpeptide 3-beta-N-acetylglucosaminyltransferase)
- MANBA (mannosidase beta)
- CHEK2 (checkpoint kinase 2)
- KLF13 (KLF transcription factor 13)
- KRT81 (keratin 81)
- ALDOA (aldolase, fructose-bisphosphate A)
- TRPV2 (transient receptor potential cation channel subfamily V member 2)
- MOB3A (MOB kinase activator 3A)
- MYRF (myelin regulatory factor)
- BLTP1 (bridge-like lipid transfer protein family member 1)
- RAD54B (RAD54 homolog B)
- ACOT2 (acyl-CoA thioesterase 2)
- B3GALT6 (beta-1,3-galactosyltransferase 6)
- TVP23B (trans-golgi network vesicle protein 23 homolog B)
- PHIP (PHIP subunit of CUL4-Ring ligase complex)
- MMP2 (matrix metallopeptidase 2)
- KIDINS220 (kinase D interacting substrate 220)
- KRT86 (keratin 86)
- HDAC8 (histone deacetylase 8)
- IGFBP5 (insulin like growth factor binding protein 5)
- ACOT1 (acyl-CoA thioesterase 1)
- FOXC2 (forkhead box C2)
- ANKHD1-EIF4EBP3 (ANKHD1-EIF4EBP3 readthrough)
- SERPINH1 (serpin family H member 1)
- HARS2 (histidyl-tRNA synthetase 2, mitochondrial)
- ZNF729 (zinc finger protein 729)
- RAD50 (RAD50 double strand break repair protein)
- ZNF208 (zinc finger protein 208)
- FGD5 (FYVE, RhoGEF and PH domain containing 5)
- ZNG1F (Zn regulated GTPase metalloprotein activator 1F)
- ZNG1C (Zn regulated GTPase metalloprotein activator 1C)
- BMF (Bcl2 modifying factor)
- ZNF99 (zinc finger protein 99)
- DMRTA1 (DMRT like family A1)

Study: PMC8948168
